Organism: Mus musculus (genes given as human orthologs)
Source: Harmonizome dataset MPO Gene-Phenotype Associations
Set type: phenotype
Association: gene-phenotype associations from phenotyping studies of knockout mice
Measurement: association by various assays depending on phenotype

Genes (19):
ALMS1 BCL2 CD151 CDH4 FGFR2 GADD45A IFT88 INVS KIRREL1 NEK8 NPHS1 NPHS2 PKD1 PKD2 PKHD1 TFAP2B TNS1 VEGFA WWTR1

Gene set: dilated proximal convoluted tubules
stretched or widened aperture of the luminal space of the convoluted portion of the duct system of the nephron that extends from the renal glomerular capsule in the kidney cortex into the kidney medulla where it joins the loop of Henle (Mammalian Phenotype Ontology, MP_0009050)
Link: http://www.informatics.jax.org/searches/Phat.cgi?id=MP:0009050
